GO term: negative regulation of translational elongation
Species: Sus scrofa
Database: Gene Ontology annotations
Description: Any process that stops, prevents, or reduces the frequency, rate or extent of translational elongation.
Identifier: GO:0045900
Synonyms: down regulation of translational elongation; down-regulation of translational elongation; downregulation of translational elongation
Parent terms: is a regulation of translational elongation; is a negative regulation of translation
Regulates: negatively regulates translational elongation
Child terms with annotated genes: negative regulation of translational frameshifting (2)
Aspect: biological process
Evidence codes: IEA electronic annotation

Genes annotated directly (1):
- SRP9 (signal recognition particle 9): involved in, IEA

Further genes annotated to more specific terms (2):
RACK1 SHFL
